Gene list: Rheumatic Fever
Species: Homo sapiens
Database: Harmonizome dataset HuGE Navigator Gene-Phenotype Associations
Set type: phenotype
Association: gene-phenotype associations by automated GWAS curation
Measurement: genetic association by text-mining

Genes (19):
- HLA-DQB1 (major histocompatibility complex, class II, DQ beta 1)
- FCGR3B (Fc gamma receptor IIIb)
- FADS2 (fatty acid desaturase 2)
- TLR2 (toll like receptor 2)
- TNF (tumor necrosis factor)
- FCN2 (ficolin 2)
- IL6 (interleukin 6)
- MASP2 (MBL associated serine protease 2)
- ACE (angiotensin I converting enzyme)
- MIF (macrophage migration inhibitory factor)
- TRAF1 (TNF receptor associated factor 1)
- TGFB1 (transforming growth factor beta 1)
- HLA-DRB1 (major histocompatibility complex, class II, DR beta 1)
- IL10 (interleukin 10)
- FCGR2A (Fc gamma receptor IIa)
- PTPN2 (protein tyrosine phosphatase non-receptor type 2)
- HLA-DQA1 (major histocompatibility complex, class II, DQ alpha 1)
- MBL2 (mannose binding lectin 2)
- IFNG (interferon gamma)
